Organism: Homo sapiens
Source: Enrichr library Descartes Cell Types and Tissue 2021
Set type: marker genes of a cell type
Resource: https://descartes.brotmanbaty.org/bbi/human-gene-expression-during-development/

Genes (107):
- A2ML1-AS1 (A2ML1 antisense RNA 1)
- AADACL4 (arylacetamide deacetylase like 4)
- ABCA4 (ATP binding cassette subfamily A member 4)
- ACKR5 (atypical chemokine receptor 5)
- ANO4 (anoctamin 4)
- ANO9 (anoctamin 9)
- BMP6 (bone morphogenetic protein 6)
- BMPER (BMP binding endothelial regulator)
- BMS1P4 (BMS1 pseudogene 4)
- C20orf204 (chromosome 20 open reading frame 204)
- CASP12 (caspase 12 (gene/pseudogene))
- CCL20 (C-C motif chemokine ligand 20)
- CELA2B (chymotrypsin like elastase 2B)
- CEMIP (cell migration inducing hyaluronidase 1)
- CHRNE (cholinergic receptor nicotinic epsilon subunit)
- CTHRC1 (collagen triple helix repeat containing 1)
- CXCL5 (C-X-C motif chemokine ligand 5)
- DHODH (dihydroorotate dehydrogenase (quinone))
- DNMBP-AS1 (DNMBP antisense RNA 1)
- ELMOD1 (ELMO domain containing 1)
- ENO1-AS1 (ENO1 antisense RNA 1)
- ENPP7 (ectonucleotide pyrophosphatase/phosphodiesterase 7)
- ENTREP1 (endosomal transmembrane epsin interactor 1)
- ERVV-2 (endogenous retrovirus group V member 2, envelope)
- F8 (coagulation factor VIII)
- FOXC2 (forkhead box C2)
- FZD10 (frizzled class receptor 10)
- GABRP (gamma-aminobutyric acid type A receptor subunit pi)
- GDF10 (growth differentiation factor 10)
- GPM6A (glycoprotein M6A)
- GRTP1-AS1 (GRTP1 antisense RNA 1)
- GUSBP6 (GUSB pseudogene 6)
- HOXB9 (homeobox B9)
- HOXD10 (homeobox D10)
- IL5RA (interleukin 5 receptor subunit alpha)
- INO80C (INO80 complex subunit C)
- IRX3 (iroquois homeobox 3)
- KCNJ2-AS1 (KCNJ2 antisense RNA 1)
- KRT18P55 (keratin 18 pseudogene 55)
- LIMS4 (LIM zinc finger domain containing 4)
- LINC00449 (long intergenic non-protein coding RNA 449)
- LINC00636 (long independently transcribed non-coding RNA 636)
- LINC00681 (long independently transcribed non-coding RNA 681)
- LINC00839 (long independently transcribed non-coding RNA 839)
- LRRC69 (leucine rich repeat containing 69)
- MEP1B (meprin A subunit beta)
- MESP2 (mesoderm posterior bHLH transcription factor 2)
- MIR1255B1 (microRNA 1255b-1)
- MMRN1 (multimerin 1)
- MOGAT1 (monoacylglycerol O-acyltransferase 1)
- MPP7 (MAGUK p55 scaffold protein 7)
- MYCBPAP (MYCBP associated protein)
- NFATC1 (nuclear factor of activated T cells 1)
- NLRP9 (NLR family pyrin domain containing 9)
- NRG3 (neuregulin 3)
- NTAN1P2 (N-terminal asparagine amidase pseudogene 2)
- NTS (neurotensin)
- OSGEPL1-AS1 (OSGEPL1 antisense RNA 1)
- P3H2-AS1 (P3H2 antisense RNA 1)
- PADI1 (peptidyl arginine deiminase 1)
- PARD6G (par-6 family cell polarity regulator gamma)
- PDF (peptide deformylase, mitochondrial)
- PGM5 (phosphoglucomutase 5)
- PGM5P1
- PLA1A (phospholipase A1 member A)
- POF1B (POF1B actin binding protein)
- PSME2P2 (proteasome activator subunit 2 pseudogene 2)
- PSORS1C1 (psoriasis susceptibility 1 candidate 1)
- PTGS2 (prostaglandin-endoperoxide synthase 2)
- RALGAPA2 (Ral GTPase activating protein catalytic subunit alpha 2)
- RASSF9 (Ras association domain family member 9)
- RBMY1J (RNA binding motif protein Y-linked family 1 member J)
- RN7SL612P (RNA, 7SL, cytoplasmic 612, pseudogene)
- RNFT1P3 (ring finger protein, transmembrane 1 pseudogene 3)
- RNU1-109P (RNA, U1 small nuclear 109, pseudogene)
- RNU2-68P (RNA, U2 small nuclear 68, pseudogene)
- RNU6-603P (RNA, U6 small nuclear 603, pseudogene)
- RNU6-826P (RNA, U6 small nuclear 826, pseudogene)
- RNU6-82P (RNA, U6 small nuclear 82, pseudogene)
- RPS15AP10 (ribosomal protein S15a pseudogene 10)
- RPS26P43 (ribosomal protein S26 pseudogene 43)
- RPS7P4 (ribosomal protein S7 pseudogene 4)
- RPS8P3 (ribosomal protein S8 pseudogene 3)
- RSF1-IT1 (RSF1 intronic transcript 1)
- SCNN1B (sodium channel epithelial 1 subunit beta)
- SLC22A24 (solute carrier family 22 member 24)
- SLC30A3 (solute carrier family 30 member 3)
- SNORA81 (small nucleolar RNA, H/ACA box 81)
- SNORD118 (small nucleolar RNA, C/D box 118)
- SNOU13
- STAB2 (stabilin 2)
- STON2 (stonin 2)
- SVIL2P (supervillin family member 2, pseudogene)
- TACR3 (tachykinin receptor 3)
- TBC1D28 (TBC1 domain family member 28)
- TBX1 (T-box transcription factor 1)
- TFPI (tissue factor pathway inhibitor)
- TIPE3 (TNF alpha induced protein 8 like 3)
- TLL1 (tolloid like 1)
- TNFRSF11A (TNF receptor superfamily member 11a)
- TNFRSF9 (TNF receptor superfamily member 9)
- TRIM54 (tripartite motif containing 54)
- TRMT9B (tRNA methyltransferase 9B (putative))
- VPS26BP1 (VPS26B pseudogene 1)
- XKR9 (XK related 9)
- Y RNA
- ZNF878 (zinc finger protein 878)

Set: Lymphatic endothelial cells in Pancreas
